Gene set: HLH3B
Species: Drosophila melanogaster
Database: FlyEnrichr library GO Molecular Function 2018
Set type: genes annotated to a Gene Ontology molecular function

Genes (63):
- Blimp-1 (Blimp-1)
- cad (caudal)
- CG10321 (uncharacterized protein)
- CG10431 (uncharacterized protein)
- CG11695 (uncharacterized protein)
- CG11696 (uncharacterized protein)
- CG14711 (uncharacterized protein)
- CG15011 (uncharacterized protein)
- CG1529 (uncharacterized protein)
- CG1620 (uncharacterized protein)
- CG1647 (uncharacterized protein)
- CG18764 (uncharacterized protein)
- CG2712 (uncharacterized protein)
- CG30020 (uncharacterized protein)
- CG3032 (uncharacterized protein)
- CG31388 (uncharacterized protein)
- CG31612 (uncharacterized protein)
- CG3815 (uncharacterized protein)
- CG43689 (uncharacterized protein)
- CG7963 (uncharacterized protein)
- CG7987 (uncharacterized protein)
- CG8388 (uncharacterized protein)
- CG9215 (uncharacterized protein)
- crc (cryptocephal)
- CrebA (Cyclic-AMP response element binding protein A)
- dati (datilografo)
- dmrt11E (doublesex-Mab related 11E)
- dpn (deadpan)
- Dref (DNA replication-related element factor)
- dsx (doublesex)
- E(spl)m5-HLH (Enhancer of split m5, helix-loop-helix)
- E(spl)mdelta-HLH (Enhancer of split mdelta, helix-loop-helix)
- EcR (Ecdysone receptor)
- esg (escargot)
- fd3F (forkhead domain 3F)
- FoxK (Forkhead box K)
- foxo (forkhead box, sub-group O)
- HHEX (Hematopoietically expressed homeobox)
- HLH4C (Helix loop helix protein 4C)
- Hr78 (Hormone-receptor-like in 78)
- Hr96 (Hormone receptor-like in 96)
- klu (klumpfuss)
- l(1)sc (lethal of scute)
- l(3)73Ah (lethal (3) 73Ah)
- Max (Max)
- MTF-1 (Metal response element-binding Transcription Factor-1)
- nub (nubbin)
- Optix (optix)
- ova (ovaries absent)
- Phs (Phaser)
- repo (reversed polarity)
- Sidpn (similar to Deadpan)
- Six4 (Six4)
- slp1 (sloppy paired 1)
- sna (snail)
- Sry-beta (Serendipity beta)
- Sry-delta (Serendipity delta)
- Su(H) (Suppressor of Hairless)
- toy (twin of eyeless)
- Trf (TBP-related factor)
- usp (ultraspiracle)
- vvl (ventral veins lacking)
- zld (zelda)
